Organism: Homo sapiens
Source: MSigDB 2026.2.Hs, GO biological process

Members (5):
- FAM76B (family with sequence similarity 76 member B)
- RANGAP1 (Ran GTPase activating protein 1)
- SP100 (SP100 nuclear body protein)
- BARD1 (BRCA1 associated RING domain 1)
- PARK7 (Parkinsonism associated deglycase)

Gene list: GOBP_NEGATIVE_REGULATION_OF_PROTEIN_EXPORT_FROM_NUCLEUS
negative regulation of protein export from nucleus
Exact source: GO:0046826
